# lateral ventricle

Organism: Homo sapiens
Source: Harmonizome dataset TISSUES Experimental Tissue Protein Expression Evidence Scores
Set type: tissue
Association: protein-tissue associations by integrating evidence from experimental studies
Measurement: association by data aggregation

An internal cavity in each cerebral hemisphere that consists of a central body and three cornua including an anterior one curving forward and outward, a posterior one curving backward, and an inferior one curving downward. (BRENDA Tissue and Enzyme Source Ontology, BTO_0000879)

Genes (59):
TOMM20, NPM1, FUS, NUCLEOLIN, MT3, H2AC12, ADO, RAMAC, KPNB1, RTN4, QKI, CORO1A, ALYREF, SCAF8, NDUFA8, CELF2, CHAMP1, PDS5B, HSPA9, SERBP1, HNRNPA2B1, SF3A1, RPL10, CDK9, ACOT7,
AKAP1, SRSF6, TRAP1, CARD14, PPP1R8, MDM2, GAP43, HDAC2, HNRNPC, HNRNPM, HNRNPK, DNPEP, COPS5, UBTF, MAP7, HNRNPL, HPCA, BACC1, FTL, ZC3H18, LRPAP1, RCN2, PSAT1, RAB7A, RBM8A,
HMGB1, TKT, H3-4, ENDOD1, KARS1, CMTM2, LMNA, H3-3A, PPP3CA
